GO term: polytene chromosome
Species: Gallus gallus
Database: Gene Ontology annotations
Description: A type of chromosome in a polyploid cell, formed when multiple copies of homologous chromosomes are aligned side by side to give a giant chromosome in which distinct chromosome bands are readily visible.
Identifier: GO:0005700
Parent terms: is a chromosome
Aspect: cellular component
Evidence codes: IBA biological aspect of ancestor

Genes annotated directly (1):
- KMT5A (lysine methyltransferase 5A): is active in, IBA
